Compound: PD181625
Species: Homo sapiens
Database: Probes & Drugs

Targets (16):
- GABRA1 (gamma-aminobutyric acid type A receptor subunit alpha1): biochemical pActivity 5.3
- GABRA2 (gamma-aminobutyric acid type A receptor subunit alpha2): biochemical pActivity 5.3
- GABRA3 (gamma-aminobutyric acid type A receptor subunit alpha3): biochemical pActivity 5.3
- GABRA4 (gamma-aminobutyric acid type A receptor subunit alpha4): biochemical pActivity 5.3
- GABRA5 (gamma-aminobutyric acid type A receptor subunit alpha5): biochemical pActivity 5.3
- GABRA6 (gamma-aminobutyric acid type A receptor subunit alpha6): biochemical pActivity 5.3
- GABRB1 (gamma-aminobutyric acid type A receptor subunit beta1): biochemical pActivity 5.3
- GABRB2 (gamma-aminobutyric acid type A receptor subunit beta2): biochemical pActivity 5.3
- GABRB3 (gamma-aminobutyric acid type A receptor subunit beta3): biochemical pActivity 5.3
- GABRD (gamma-aminobutyric acid type A receptor subunit delta): biochemical pActivity 5.3
- GABRE (gamma-aminobutyric acid type A receptor subunit epsilon): biochemical pActivity 5.3
- GABRG1 (gamma-aminobutyric acid type A receptor subunit gamma1): biochemical pActivity 5.3
- GABRG2 (gamma-aminobutyric acid type A receptor subunit gamma2): biochemical pActivity 5.3
- GABRG3 (gamma-aminobutyric acid type A receptor subunit gamma3): biochemical pActivity 5.3
- GABRP (gamma-aminobutyric acid type A receptor subunit pi): biochemical pActivity 5.3
- GABRQ (gamma-aminobutyric acid type A receptor subunit theta): biochemical pActivity 5.3
